Organism: Arabidopsis thaliana
Source: Gene Ontology annotations
Aspect: biological process
Evidence codes: IBA biological aspect of ancestor; IMP mutant phenotype

Genes annotated directly (4):
- AT3G03420 (Ku70-binding family protein): involved in, IBA
- PHB3 (prohibitin 3): involved in, IMP PMID:37240131
- AT2G35790 (uncharacterized protein): involved in, IBA
- AT2G34050: involved in, IBA

GO term: mitochondrial proton-transporting ATP synthase complex assembly
The aggregation, arrangement and bonding together of a proton-transporting ATP synthase in the mitochondrial inner membrane.
Identifier: GO:0033615
Parent terms: is a mitochondrial respiratory chain complex assembly; is a proton-transporting ATP synthase complex assembly
